# UACC-257 cell

Organism: Homo sapiens
Source: Enrichr library Tissue Protein Expression from ProteomicsDB
Set type: proteins with high abundance in a cell line or tissue by mass spectrometry
Resource: https://www.proteomicsdb.org/

Genes (301):
ATP11A, PLEKHA4, FOXRED2, CEP152, GJB7, B4GALT2, TMPRSS11F, ACTL8, GUSBP1, IGHMBP2, ITPKB, TP53BP2, SOX10, ZSWIM9, DHRS13, PGAP6, TMEM101, SYTL2, OSTM1, TNFRSF11A, OR51F2, GUCA1B, LCT, NOD2, TIRAP,
CIZ1, SYT10, HPS4, PNMA3, STMN3, CCDC120, MTFMT, UQCRFS1P1, ZNF521, SLC12A8, MFSD6L, INTS15, TMEM17, PLA1A, RFX1, PIGA, SNAI1, SNX31, CA14, NOL9, RXRB, PIGG, LRFN5, PLCZ1, PMEL,
ARSH, MEI4, FLT3, SLC18A1, MPDZ, PCDHB13, MANEAL, LRRC4B, JAKMIP2, CMTM2, GLMP, SLC7A6, ARHGAP28, TMEM229B, RIOK1, ZBTB41, CCDC24, DPH2, PNPLA4, PPTC7, SLC19A2, DLL3, RAF1, FMN1, FOXK2,
PPP1R14C, RHBDD3, PHF23, NEMP2, TMEM200C, DISC1, DIPK1A, TYR, SLC52A2, SMG7, TMEM126B, NLRP10, NEBL, SNCB, PRKD1, CCDC102B, LRRC8D, MLC1, SLC6A4, PPT2, PCSK4, TTC6, GPR137B, MRPL36, TEP1,
MAGEA11, FCRLA, PLXNC1, TET2, LRRC2, OR14J1, PACC1, FSAF1, ATP4A, PHKG1, FBXL5, P2RX7, PIP4P2, MFSD12, LYSMD3, SNAPC4, FAM182A, RFX4, RNF139, KCNV2, ARL4D, KCNA7, TM7SF3, CIMIP1, CABLES1,
TMEM135, NAB2, ZNF404, APH1A, PRKD3, BCOR, LENG8, CTAG1A, DNALI1, CDH24, DNTTIP1, OR11A1, DPY19L3, DDX19A, ECT2, DDIT3, DNAJC16, LRRC8E, EID1, APCDD1L, TPCN1, PHTF1, DPPA3, DCLRE1B, ETNK1,
SIN3B, SEMA5A, SPATA12, SBK2, RCOR1, MICAL2, NKX6-3, HPDL, LILRA1, GPR22, CCNDBP1, E2F8, TYRP1, GPR55, PCF11, CERS1, TMEM50A, SCN10A, PCDHAC2, POGK, CDKN1A, CEP192, ZNF862, SLC24A5, ADAT1,
TMEM268, TBC1D7, AGTPBP1, ZFAND2A, RNF24, SETD5, CDK5RAP1, GFRAL, ACVR2B, GLB1L, KCNK12, FMO2, CD320, SKOR1, IGDCC3, PARP6, GORAB, RXFP3, RLBP1, SHCBP1, FAM222B, TAF8, TMEM51, CHST3, KCTD15,
CD70, ZNF222, CSMD1, ST3GAL5, ADGRV1, VPS13B, RMI2, MICAL3, TMC6, CTSK, BMX, PAPPA, SLC25A30, NPSR1, PCDHB15, FRMD3, SMURF1, UBE2T, PSEN2, RNF39, MTMR3, GPR180, HIPK3, CNKSR1, PLEKHG4,
SZT2, TAS1R3, HESX1, NPY5R, FANCL, RAD9A, IRS2, ZSCAN4, CYB5D2, PIK3R5, BAP1, LY96, DCT, PMAIP1, POMGNT1, TERF2, NRF1, C6orf163, NLRP1, INTS12, OR4K13, PWWP2B, CCND1, MORN1, UGCG,
ITGAE, SLC22A14, TRPM8, KIAA0930, CASP8AP2, TNFAIP1, MLANA, ZCRB1, ST6GALNAC4, PLK3, ATG2A, DNAH3, CYP2A13, UHRF1, ST3GAL6, BCAN, SPIRE1, TMEM218, CNOT8, KIF4A, ZNF184, PIP5K1B, AMFR, SLIT2, BRCA2,
SHANK1, LRRC58, SLC45A2, PKD2, CSF2RA, RBMXL2, GRK1, CFAP73, PCDH11Y, EMC9, B4GALT7, HRCT1, CACNG7, ZFHX3, NAT16, MAD2L1BP, ZNF695, LIAT1, PAGE5, KCNV1, PRSS53, RAI1, GPR143, WWOX, SECISBP2L,
GEMIN7
